microRNA set: cell migration (GO:0016477) (part 1 of 2)
Species: Homo sapiens
Database: miEAA, GO Annotations indirect mature

microRNAs (1975):
hsa-miR-5195-3p, hsa-miR-3529-3p, hsa-miR-208a-5p, hsa-miR-3182, hsa-miR-4294, hsa-miR-574-5p, hsa-miR-4315, hsa-miR-4458, hsa-miR-4742-5p, hsa-miR-6826-5p, hsa-miR-4648, hsa-miR-6503-5p, hsa-miR-2115-3p, hsa-miR-8085, hsa-miR-302b-3p, hsa-miR-4420, hsa-miR-3648, hsa-miR-216b-3p, hsa-miR-4514, hsa-miR-384, hsa-miR-3202, hsa-miR-548ah-5p, hsa-miR-1912-3p, hsa-miR-4690-3p, hsa-miR-548aj-3p,
hsa-miR-7157-3p, hsa-miR-301b-3p, hsa-miR-1185-2-3p, hsa-miR-133b, hsa-miR-6798-5p, hsa-miR-7114-3p, hsa-miR-5692a, hsa-miR-5690, hsa-miR-4799-5p, hsa-miR-4748, hsa-miR-210-3p, hsa-miR-5700, hsa-miR-23b-3p, hsa-miR-3198, hsa-miR-3670, hsa-miR-3675-3p, hsa-miR-584-5p, hsa-miR-3144-3p, hsa-miR-5685, hsa-miR-524-5p, hsa-miR-513c-3p, hsa-miR-5683, hsa-miR-6789-3p, hsa-miR-302d-5p, hsa-miR-6888-3p,
hsa-miR-3196, hsa-miR-3661, hsa-miR-34b-5p, hsa-miR-383-3p, hsa-miR-675-5p, hsa-miR-151b, hsa-miR-6853-3p, hsa-miR-6127, hsa-miR-6085, hsa-miR-4500, hsa-miR-4746-3p, hsa-miR-4703-3p, hsa-miR-4321, hsa-miR-98-3p, hsa-miR-4487, hsa-miR-4632-5p, hsa-miR-518a-5p, hsa-miR-6715a-3p, hsa-miR-106a-5p, hsa-miR-9-5p, hsa-miR-24-1-5p, hsa-miR-6083, hsa-miR-4758-5p, hsa-miR-559, hsa-miR-362-3p,
hsa-miR-542-3p, hsa-miR-29c-3p, hsa-miR-6750-5p, hsa-miR-5047, hsa-miR-3605-5p, hsa-miR-875-3p, hsa-miR-491-5p, hsa-miR-3158-5p, hsa-miR-6719-3p, hsa-miR-1285-3p, hsa-miR-4731-5p, hsa-miR-328-3p, hsa-miR-30e-3p, hsa-miR-3125, hsa-miR-6813-3p, hsa-miR-138-2-3p, hsa-miR-4744, hsa-miR-4777-3p, hsa-miR-433-3p, hsa-miR-885-3p, hsa-miR-134-3p, hsa-miR-5100, hsa-miR-7108-3p, hsa-miR-7156-3p, hsa-miR-1909-3p,
hsa-miR-1825, hsa-miR-4447, hsa-miR-8082, hsa-miR-4445-5p, hsa-miR-3150a-3p, hsa-miR-6868-5p, hsa-miR-3665, hsa-miR-658, hsa-miR-378a-5p, hsa-miR-4791, hsa-miR-17-3p, hsa-miR-4490, hsa-miR-6793-3p, hsa-miR-514a-3p, hsa-miR-204-5p, hsa-miR-4466, hsa-miR-449b-3p, hsa-miR-142-3p, hsa-miR-432-3p, hsa-miR-3126-5p, hsa-miR-548av-5p, hsa-miR-561-3p, hsa-miR-891b, hsa-miR-4722-3p, hsa-miR-6881-5p,
hsa-miR-3936, hsa-miR-1301-3p, hsa-miR-6726-3p, hsa-miR-1284, hsa-miR-503-5p, hsa-miR-148a-3p, hsa-miR-3940-5p, hsa-miR-30e-5p, hsa-miR-6849-3p, hsa-miR-423-5p, hsa-miR-6889-3p, hsa-miR-6748-3p, hsa-miR-3613-3p, hsa-miR-3934-3p, hsa-miR-663a, hsa-miR-651-3p, hsa-miR-488-5p, hsa-miR-6775-3p, hsa-miR-411-5p, hsa-miR-4747-3p, hsa-miR-4422, hsa-miR-509-3p, hsa-miR-4260, hsa-miR-6865-5p, hsa-miR-499a-5p,
hsa-miR-6855-3p, hsa-miR-421, hsa-miR-518a-3p, hsa-miR-302a-3p, hsa-miR-6511a-5p, hsa-miR-149-5p, hsa-miR-4650-5p, hsa-miR-6508-5p, hsa-miR-6893-5p, hsa-miR-1233-3p, hsa-miR-372-3p, hsa-miR-23a-3p, hsa-miR-5583-5p, hsa-miR-101-5p, hsa-miR-548ar-5p, hsa-miR-4780, hsa-miR-6084, hsa-miR-670-5p, hsa-miR-151a-5p, hsa-miR-486-3p, hsa-miR-6760-5p, hsa-miR-548ay-3p, hsa-miR-192-5p, hsa-miR-1251-5p, hsa-miR-10a-5p,
hsa-miR-361-5p, hsa-miR-3922-3p, hsa-miR-4272, hsa-miR-588, hsa-miR-4796-5p, hsa-miR-203b-3p, hsa-miR-500a-3p, hsa-miR-1229-3p, hsa-miR-1245b-3p, hsa-miR-486-5p, hsa-miR-5587-3p, hsa-miR-4712-3p, hsa-miR-4667-5p, hsa-miR-518f-3p, hsa-miR-4501, hsa-miR-4797-3p, hsa-miR-3617-5p, hsa-miR-656-3p, hsa-miR-17-5p, hsa-miR-4751, hsa-miR-4484, hsa-miR-1207-5p, hsa-miR-548as-3p, hsa-miR-1237-3p, hsa-miR-4271,
hsa-let-7c-5p, hsa-miR-6872-3p, hsa-miR-6835-5p, hsa-miR-4670-3p, hsa-miR-212-3p, hsa-miR-144-3p, hsa-miR-2276-3p, hsa-miR-425-3p, hsa-miR-6839-5p, hsa-miR-202-3p, hsa-miR-495-3p, hsa-miR-3614-3p, hsa-miR-6865-3p, hsa-miR-1324, hsa-miR-652-3p, hsa-miR-548aq-5p, hsa-let-7a-2-3p, hsa-miR-7843-5p, hsa-miR-548u, hsa-miR-99a-3p, hsa-miR-635, hsa-miR-190a-3p, hsa-miR-944, hsa-miR-196a-3p, hsa-miR-6805-3p,
hsa-miR-5589-5p, hsa-miR-412-3p, hsa-miR-628-3p, hsa-miR-5088-3p, hsa-miR-30c-5p, hsa-miR-764, hsa-miR-6744-3p, hsa-miR-6774-3p, hsa-miR-6847-3p, hsa-miR-16-2-3p, hsa-miR-1276, hsa-miR-3157-5p, hsa-miR-6794-3p, hsa-miR-4288, hsa-miR-339-5p, hsa-miR-329-3p, hsa-miR-4664-5p, hsa-miR-548aq-3p, hsa-miR-1915-5p, hsa-miR-3151-5p, hsa-miR-3714, hsa-miR-5189-5p, hsa-miR-522-3p, hsa-miR-7110-5p, hsa-miR-126-5p,
hsa-miR-6507-3p, hsa-miR-6758-3p, hsa-miR-5093, hsa-miR-3925-3p, hsa-miR-4676-3p, hsa-miR-5187-5p, hsa-miR-6862-3p, hsa-miR-676-5p, hsa-miR-6824-3p, hsa-miR-3689b-3p, hsa-miR-4446-3p, hsa-miR-6875-5p, hsa-miR-518d-5p, hsa-miR-1226-3p, hsa-miR-511-3p, hsa-miR-182-5p, hsa-miR-103a-3p, hsa-miR-660-3p, hsa-miR-4763-5p, hsa-miR-6757-5p, hsa-miR-6870-5p, hsa-miR-670-3p, hsa-miR-155-5p, hsa-miR-4504, hsa-miR-633,
hsa-miR-6501-3p, hsa-miR-215-5p, hsa-miR-3911, hsa-miR-139-3p, hsa-miR-515-3p, hsa-miR-1200, hsa-miR-671-3p, hsa-miR-296-5p, hsa-miR-146a-5p, hsa-miR-4439, hsa-miR-378h, hsa-miR-30d-3p, hsa-miR-4733-5p, hsa-miR-4637, hsa-let-7b-3p, hsa-miR-4677-5p, hsa-miR-4495, hsa-miR-424-5p, hsa-miR-5001-5p, hsa-miR-29a-3p, hsa-miR-1281, hsa-miR-4508, hsa-miR-7847-3p, hsa-miR-451a, hsa-miR-1910-5p,
hsa-miR-6514-5p, hsa-miR-6509-5p, hsa-miR-6812-5p, hsa-miR-520h, hsa-miR-5586-3p, hsa-miR-378e, hsa-miR-5006-3p, hsa-miR-4768-5p, hsa-miR-4665-3p, hsa-miR-4530, hsa-miR-1827, hsa-miR-7-1-3p, hsa-miR-302c-3p, hsa-miR-548h-5p, hsa-miR-4789-3p, hsa-miR-6852-3p, hsa-miR-369-5p, hsa-miR-20b-5p, hsa-miR-200c-3p, hsa-miR-6742-5p, hsa-miR-9-3p, hsa-miR-7154-3p, hsa-miR-4423-3p, hsa-miR-374c-5p, hsa-miR-3145-3p,
hsa-miR-3686, hsa-miR-5691, hsa-miR-5706, hsa-miR-4526, hsa-miR-627-3p, hsa-miR-3619-5p, hsa-miR-1180-3p, hsa-miR-6736-5p, hsa-miR-5682, hsa-miR-6745, hsa-miR-6836-5p, hsa-miR-379-3p, hsa-miR-504-3p, hsa-miR-1226-5p, hsa-miR-1343-5p, hsa-miR-6842-3p, hsa-miR-125a-5p, hsa-miR-3922-5p, hsa-miR-6811-3p, hsa-miR-2114-3p, hsa-miR-27b-3p, hsa-miR-3175, hsa-miR-514a-5p, hsa-miR-3136-3p, hsa-miR-6499-3p,
hsa-miR-4470, hsa-miR-3611, hsa-miR-6716-3p, hsa-miR-4662a-5p, hsa-miR-2110, hsa-miR-5693, hsa-miR-302a-5p, hsa-miR-103b, hsa-miR-620, hsa-miR-615-5p, hsa-miR-5583-3p, hsa-miR-6769b-5p, hsa-miR-5702, hsa-miR-4655-5p, hsa-miR-548b-5p, hsa-miR-374b-5p, hsa-miR-494-3p, hsa-miR-4730, hsa-miR-6817-5p, hsa-miR-4424, hsa-miR-942-3p, hsa-miR-3909, hsa-miR-3620-3p, hsa-miR-4681, hsa-miR-548c-3p,
hsa-miR-504-5p, hsa-miR-4675, hsa-miR-1248, hsa-miR-4536-5p, hsa-miR-33b-5p, hsa-miR-4668-5p, hsa-miR-1275, hsa-miR-3926, hsa-miR-4753-3p, hsa-miR-5787, hsa-miR-514b-3p, hsa-miR-6720-5p, hsa-miR-1206, hsa-miR-4473, hsa-miR-92b-3p, hsa-miR-6837-5p, hsa-miR-7158-3p, hsa-miR-128-3p, hsa-miR-6783-5p, hsa-miR-627-5p, hsa-miR-342-5p, hsa-miR-3681-3p, hsa-miR-219a-5p, hsa-miR-3910, hsa-miR-519e-5p,
hsa-miR-6753-5p, hsa-miR-99b-3p, hsa-miR-510-3p, hsa-miR-4520-3p, hsa-miR-4434, hsa-miR-3140-3p, hsa-miR-494-5p, hsa-miR-4676-5p, hsa-miR-6845-3p, hsa-miR-6785-3p, hsa-miR-6799-3p, hsa-miR-222-3p, hsa-miR-6507-5p, hsa-miR-1298-3p, hsa-miR-6862-5p, hsa-miR-34b-3p, hsa-miR-18a-5p, hsa-miR-548bb-5p, hsa-miR-6777-3p, hsa-let-7f-5p, hsa-miR-4537, hsa-miR-214-3p, hsa-miR-4453, hsa-miR-6828-5p, hsa-miR-449c-5p,
hsa-miR-485-5p, hsa-miR-1304-3p, hsa-miR-204-3p, hsa-miR-5590-3p, hsa-miR-1287-3p, hsa-miR-152-3p, hsa-miR-6818-5p, hsa-miR-6738-5p, hsa-miR-4694-3p, hsa-miR-4666a-5p, hsa-miR-516b-5p, hsa-miR-4769-3p, hsa-miR-3605-3p, hsa-miR-3682-5p, hsa-miR-4446-5p, hsa-miR-25-3p, hsa-miR-4660, hsa-miR-8069, hsa-miR-6752-3p, hsa-miR-802, hsa-miR-4651, hsa-miR-4682, hsa-miR-643, hsa-miR-1321, hsa-miR-3130-5p,
hsa-miR-5591-5p, hsa-miR-3141, hsa-miR-3159, hsa-miR-200a-3p, hsa-miR-7156-5p, hsa-miR-1913, hsa-miR-4656, hsa-miR-1264, hsa-miR-3925-5p, hsa-miR-153-5p, hsa-miR-3124-3p, hsa-miR-34a-5p, hsa-miR-4724-3p, hsa-miR-324-3p, hsa-miR-548ay-5p, hsa-miR-4256, hsa-miR-4777-5p, hsa-miR-1208, hsa-miR-132-3p, hsa-miR-548am-5p, hsa-miR-4684-5p, hsa-miR-195-5p, hsa-miR-502-3p, hsa-miR-6788-5p, hsa-miR-4455,
hsa-miR-1470, hsa-miR-6782-3p, hsa-miR-1290, hsa-miR-4436b-3p, hsa-miR-125b-1-3p, hsa-miR-33a-5p, hsa-miR-3662, hsa-miR-6499-5p, hsa-miR-6771-5p, hsa-miR-4282, hsa-miR-4772-5p, hsa-miR-4639-3p, hsa-miR-3649, hsa-miR-3689e, hsa-miR-551b-5p, hsa-miR-6790-5p, hsa-miR-4469, hsa-miR-548ar-3p, hsa-miR-4687-3p, hsa-miR-525-5p, hsa-miR-3140-5p, hsa-miR-429, hsa-miR-4517, hsa-let-7a-3p, hsa-miR-8054,
hsa-miR-190b-5p, hsa-miR-3132, hsa-miR-5006-5p, hsa-miR-520a-5p, hsa-miR-500a-5p, hsa-miR-3622a-5p, hsa-miR-208a-3p, hsa-miR-4527, hsa-miR-138-5p, hsa-miR-3664-3p, hsa-miR-3975, hsa-miR-29b-2-5p, hsa-miR-506-3p, hsa-miR-1265, hsa-miR-575, hsa-miR-548an, hsa-miR-99a-5p, hsa-miR-153-3p, hsa-miR-1193, hsa-miR-6879-5p, hsa-miR-6886-3p, hsa-miR-6871-5p, hsa-miR-1236-5p, hsa-miR-4311, hsa-miR-146b-3p,
hsa-miR-4421, hsa-miR-5193, hsa-miR-515-5p, hsa-miR-4295, hsa-miR-1224-5p, hsa-miR-6841-5p, hsa-miR-206, hsa-miR-4441, hsa-miR-877-5p, hsa-miR-7704, hsa-miR-3160-3p, hsa-miR-144-5p, hsa-miR-631, hsa-miR-4745-5p, hsa-miR-378b, hsa-miR-1205, hsa-miR-3622b-3p, hsa-miR-4671-3p, hsa-miR-4778-5p, hsa-miR-6777-5p, hsa-miR-199b-3p, hsa-miR-1185-5p, hsa-miR-4644, hsa-miR-6787-3p, hsa-miR-6751-5p,
hsa-miR-892c-5p, hsa-miR-6716-5p, hsa-miR-422a, hsa-miR-6089, hsa-miR-4506, hsa-miR-612, hsa-miR-3129-5p, hsa-miR-4783-5p, hsa-miR-3148, hsa-miR-1234-3p, hsa-miR-6859-3p, hsa-miR-548g-3p, hsa-miR-23c, hsa-miR-1267, hsa-miR-6894-5p, hsa-miR-5581-3p, hsa-miR-548au-3p, hsa-miR-6856-3p, hsa-miR-3187-5p, hsa-miR-6722-5p, hsa-miR-22-3p, hsa-miR-199a-5p, hsa-miR-378c, hsa-miR-302b-5p, hsa-miR-526b-3p,
hsa-miR-6768-3p, hsa-miR-4428, hsa-miR-548j-5p, hsa-miR-581, hsa-miR-873-5p, hsa-miR-6762-5p, hsa-miR-6780a-5p, hsa-miR-3916, hsa-miR-7159-5p, hsa-miR-4299, hsa-miR-4749-5p, hsa-miR-431-5p, hsa-miR-5197-3p, hsa-miR-181b-5p, hsa-miR-548c-5p, hsa-miR-548at-5p, hsa-miR-760, hsa-miR-619-5p, hsa-miR-518d-3p, hsa-miR-3944-5p, hsa-miR-183-3p, hsa-miR-5003-3p, hsa-miR-525-3p, hsa-miR-3942-5p, hsa-miR-4525,
hsa-miR-767-5p, hsa-miR-4485-5p, hsa-miR-4265, hsa-miR-6833-3p, hsa-miR-4786-3p, hsa-miR-1277-5p, hsa-miR-6835-3p, hsa-miR-4480, hsa-miR-146b-5p, hsa-miR-7850-5p, hsa-miR-6734-3p, hsa-miR-3652, hsa-miR-4516, hsa-miR-26a-1-3p, hsa-miR-4747-5p, hsa-miR-2467-3p, hsa-miR-373-5p, hsa-miR-379-5p, hsa-miR-507, hsa-miR-6863, hsa-miR-148b-5p, hsa-miR-513b-5p, hsa-miR-6751-3p, hsa-miR-936, hsa-miR-545-5p,
hsa-miR-19a-5p, hsa-miR-6815-5p, hsa-miR-4786-5p, hsa-miR-375-3p, hsa-miR-3942-3p, hsa-miR-21-5p, hsa-miR-876-3p, hsa-miR-548ap-3p, hsa-miR-4320, hsa-miR-129-5p, hsa-miR-490-5p, hsa-miR-6715b-5p, hsa-miR-512-5p, hsa-miR-101-3p, hsa-miR-6790-3p, hsa-miR-6755-5p, hsa-miR-3184-3p, hsa-miR-6742-3p, hsa-miR-6759-3p, hsa-miR-6801-3p, hsa-miR-218-1-3p, hsa-miR-6874-3p, hsa-miR-216a-5p, hsa-miR-3149, hsa-miR-376a-5p,
hsa-miR-135b-5p, hsa-miR-4775, hsa-miR-3194-5p, hsa-miR-3174, hsa-miR-6805-5p, hsa-miR-4538, hsa-miR-548j-3p, hsa-miR-1291, hsa-miR-484, hsa-miR-548ap-5p, hsa-miR-2276-5p, hsa-miR-4782-5p, hsa-miR-2115-5p, hsa-miR-6867-5p, hsa-miR-367-3p, hsa-miR-372-5p, hsa-miR-6740-5p, hsa-miR-31-5p, hsa-miR-3622b-5p, hsa-miR-1299, hsa-miR-340-3p, hsa-miR-654-3p, hsa-miR-615-3p, hsa-miR-4511, hsa-miR-4694-5p,
hsa-miR-155-3p, hsa-miR-4477a, hsa-miR-519a-3p, hsa-miR-6077, hsa-miR-2467-5p, hsa-miR-149-3p, hsa-miR-6813-5p, hsa-miR-451b, hsa-miR-6771-3p, hsa-miR-6510-5p, hsa-miR-4768-3p, hsa-miR-889-5p, hsa-miR-219b-3p, hsa-miR-4774-3p, hsa-miR-1260b, hsa-miR-6769b-3p, hsa-miR-8070, hsa-miR-4793-3p, hsa-miR-7159-3p, hsa-miR-378a-3p, hsa-miR-6737-3p, hsa-miR-520a-3p, hsa-miR-7107-5p, hsa-miR-4774-5p, hsa-miR-661,
hsa-miR-591, hsa-miR-7112-5p, hsa-miR-3130-3p, hsa-miR-613, hsa-miR-6826-3p, hsa-miR-4795-5p, hsa-miR-4435, hsa-miR-4418, hsa-miR-1283, hsa-miR-4790-3p, hsa-miR-4757-5p, hsa-miR-3116, hsa-miR-548au-5p, hsa-miR-6747-3p, hsa-miR-1910-3p, hsa-miR-4709-5p, hsa-miR-24-3p, hsa-miR-5094, hsa-miR-7150, hsa-miR-6766-3p, hsa-miR-600, hsa-miR-127-3p, hsa-miR-6764-3p, hsa-miR-7706, hsa-miR-4658,
hsa-miR-7845-5p, hsa-miR-519b-5p, hsa-miR-7111-3p, hsa-miR-4691-3p, hsa-miR-8485, hsa-miR-622, hsa-miR-509-3-5p, hsa-miR-6878-3p, hsa-miR-3194-3p, hsa-miR-3927-5p, hsa-miR-5007-3p, hsa-miR-548s, hsa-miR-5580-3p, hsa-miR-6804-3p, hsa-miR-657, hsa-miR-641, hsa-miR-199a-3p, hsa-miR-548o-3p, hsa-miR-188-5p, hsa-miR-3183, hsa-miR-630, hsa-miR-519a-5p, hsa-miR-5698, hsa-miR-221-3p, hsa-miR-4464,
hsa-miR-150-5p, hsa-miR-205-3p, hsa-miR-526b-5p, hsa-miR-3064-5p, hsa-miR-1302, hsa-miR-548g-5p, hsa-miR-665, hsa-miR-7162-3p, hsa-miR-302d-3p, hsa-miR-4683, hsa-miR-1255a, hsa-miR-187-5p, hsa-miR-548a-3p, hsa-miR-1537-3p, hsa-miR-4300, hsa-miR-744-5p, hsa-miR-377-5p, hsa-miR-626, hsa-miR-4276, hsa-miR-7856-5p, hsa-miR-6735-5p, hsa-miR-10b-3p, hsa-miR-3120-5p, hsa-miR-592, hsa-miR-487a-3p,
hsa-miR-1468-3p, hsa-miR-374a-3p, hsa-miR-8057, hsa-miR-5696, hsa-let-7c-3p, hsa-miR-6744-5p, hsa-miR-6769a-3p, hsa-miR-6877-3p, hsa-miR-378j, hsa-miR-552-5p, hsa-miR-4314, hsa-miR-6078, hsa-miR-4318, hsa-miR-5704, hsa-miR-223-5p, hsa-miR-6776-5p, hsa-miR-520f-3p, hsa-miR-6749-3p, hsa-miR-3666, hsa-miR-492, hsa-miR-6816-3p, hsa-miR-3689a-5p, hsa-miR-448, hsa-miR-4510, hsa-miR-196a-5p,
hsa-miR-3185, hsa-miR-4765, hsa-miR-4756-5p, hsa-miR-599, hsa-miR-6743-5p, hsa-miR-3133, hsa-miR-222-5p, hsa-miR-628-5p, hsa-miR-937-5p, hsa-miR-147a, hsa-miR-6881-3p, hsa-miR-4257, hsa-miR-6848-5p, hsa-miR-6838-5p, hsa-miR-1184, hsa-miR-548as-5p, hsa-miR-4635, hsa-miR-887-5p, hsa-miR-6730-5p, hsa-miR-3169, hsa-miR-6861-3p, hsa-miR-136-3p, hsa-miR-6883-5p, hsa-miR-554, hsa-miR-455-3p,
hsa-miR-4691-5p, hsa-miR-203a-3p, hsa-miR-5692b, hsa-miR-6746-3p, hsa-miR-1203, hsa-miR-1233-5p, hsa-miR-19a-3p, hsa-miR-3529-5p, hsa-miR-5009-3p, hsa-miR-26a-5p, hsa-miR-6816-5p, hsa-miR-6810-5p, hsa-miR-4264, hsa-miR-1293, hsa-miR-3713, hsa-miR-298, hsa-miR-3913-3p, hsa-miR-3127-3p, hsa-miR-517-5p, hsa-miR-7160-5p, hsa-miR-1-5p, hsa-miR-4436a, hsa-miR-5688, hsa-miR-2278, hsa-miR-562,
hsa-miR-3664-5p, hsa-miR-4706, hsa-miR-1253, hsa-miR-520g-3p, hsa-miR-548h-3p, hsa-miR-382-5p, hsa-miR-3187-3p, hsa-miR-15a-3p, hsa-miR-6834-5p, hsa-miR-7153-5p, hsa-miR-4708-5p, hsa-miR-194-3p, hsa-miR-3613-5p, hsa-miR-502-5p, hsa-miR-552-3p, hsa-miR-7849-3p, hsa-miR-2681-5p, hsa-miR-3919, hsa-miR-195-3p, hsa-miR-6823-3p, hsa-miR-5089-3p, hsa-miR-6895-3p, hsa-miR-338-3p, hsa-miR-30c-1-3p, hsa-miR-6088,
hsa-miR-625-5p, hsa-miR-7-5p, hsa-miR-363-5p, hsa-miR-216a-3p, hsa-miR-1914-3p, hsa-miR-6867-3p, hsa-miR-5089-5p, hsa-miR-205-5p, hsa-miR-550a-3-5p, hsa-miR-522-5p, hsa-miR-34c-5p, hsa-miR-506-5p, hsa-miR-548x-3p, hsa-miR-200a-5p, hsa-miR-302c-5p, hsa-miR-4496, hsa-miR-920, hsa-miR-141-5p, hsa-miR-539-5p, hsa-miR-6819-3p, hsa-miR-410-3p, hsa-miR-29b-3p, hsa-miR-6847-5p, hsa-miR-4524b-5p, hsa-miR-490-3p,
hsa-miR-3121-3p, hsa-miR-6801-5p, hsa-miR-6756-3p, hsa-miR-100-5p, hsa-miR-373-3p, hsa-miR-1262, hsa-miR-6830-5p, hsa-miR-765, hsa-miR-3118, hsa-miR-181b-3p, hsa-miR-96-3p, hsa-miR-3622a-3p, hsa-miR-4715-3p, hsa-miR-8058, hsa-miR-140-3p, hsa-miR-4703-5p, hsa-miR-493-5p, hsa-miR-3064-3p, hsa-miR-320a-3p, hsa-miR-5582-3p, hsa-miR-6741-5p, hsa-miR-130b-3p, hsa-miR-4659b-3p, hsa-miR-382-3p, hsa-miR-574-3p,
hsa-miR-6501-5p, hsa-miR-214-5p, hsa-miR-6733-3p, hsa-miR-6875-3p, hsa-miR-378d, hsa-miR-548t-5p, hsa-miR-521, hsa-miR-32-5p, hsa-miR-3173-5p, hsa-miR-4273, hsa-miR-199b-5p, hsa-miR-3191-3p, hsa-miR-30a-3p, hsa-miR-488-3p, hsa-miR-4638-5p, hsa-miR-527, hsa-miR-2682-5p, hsa-miR-6761-5p, hsa-miR-501-5p, hsa-miR-7161-5p, hsa-miR-3184-5p, hsa-miR-541-3p, hsa-miR-4787-5p, hsa-miR-6752-5p, hsa-miR-4483,
hsa-miR-4521, hsa-miR-4761-5p, hsa-miR-3609, hsa-miR-6778-3p, hsa-miR-4776-3p, hsa-miR-4263, hsa-miR-330-5p, hsa-miR-762, hsa-miR-1249-5p, hsa-miR-636, hsa-miR-6763-5p, hsa-miR-139-5p, hsa-miR-6827-3p, hsa-miR-331-5p, hsa-miR-495-5p, hsa-miR-2861, hsa-miR-4253, hsa-miR-1202, hsa-miR-3167, hsa-miR-4258, hsa-miR-3192-3p, hsa-miR-6079, hsa-miR-6068, hsa-miR-655-5p, hsa-miR-6754-5p,
hsa-miR-708-5p, hsa-miR-6722-3p, hsa-miR-3606-5p, hsa-miR-323b-3p, hsa-miR-6879-3p, hsa-miR-411-3p, hsa-miR-4667-3p, hsa-miR-4717-5p, hsa-miR-3672, hsa-miR-4330, hsa-miR-922, hsa-miR-6891-5p, hsa-miR-4430, hsa-miR-6840-3p, hsa-miR-3663-3p, hsa-miR-3616-3p, hsa-miR-6803-3p, hsa-miR-7106-5p, hsa-miR-3142, hsa-miR-6764-5p, hsa-miR-501-3p, hsa-miR-550a-5p, hsa-miR-4668-3p, hsa-miR-3690, hsa-miR-520e-3p
